# Muscle fiber granulofilamentous inclusion bodies

Organism: Homo sapiens
Source: Human Phenotype Ontology gene annotations

The presence of inclusion bodies within the cytoplasm of muscle cells that contain a mxiture of granules and filaments.

Genes with this phenotype in their diseases (1):
- UNC45B (unc-45 myosin chaperone B): myofibrillar myopathy 11 (OMIM:619178, 2/8)

Identifier: HP:0034635
Parent terms: is a Muscle fiber inclusion bodies
